FHL1
Homo sapiens, miEAA, NPInter mature

microRNAs (172):
hsa-miR-588, hsa-miR-155-3p, hsa-miR-519b-3p, hsa-miR-3180-3p, hsa-miR-154-3p, hsa-miR-658, hsa-miR-644a, hsa-miR-194-3p, hsa-miR-323a-3p, hsa-miR-767-3p, hsa-miR-30b-3p, hsa-miR-578, hsa-miR-193a-3p, hsa-miR-4327, hsa-miR-4325, hsa-miR-148b-3p, hsa-miR-1252-5p, hsa-miR-4312, hsa-miR-328-3p, hsa-miR-24-2-5p, hsa-miR-570-3p, hsa-miR-517-5p, hsa-miR-876-3p, hsa-miR-3186-3p, hsa-miR-510-5p,
hsa-miR-455-3p, hsa-miR-518d-3p, hsa-miR-4272, hsa-miR-27b-3p, hsa-miR-2355-5p, hsa-miR-610, hsa-miR-34c-3p, hsa-miR-549a-3p, hsa-miR-193b-3p, hsa-miR-219a-1-3p, hsa-miR-3129-5p, hsa-miR-509-3p, hsa-miR-335-3p, hsa-miR-3145-3p, hsa-miR-181a-2-3p, hsa-miR-518b, hsa-miR-4280, hsa-miR-507, hsa-miR-199a-3p, hsa-miR-3126-3p, hsa-miR-190a-5p, hsa-miR-2116-3p, hsa-miR-9-3p, hsa-miR-492, hsa-miR-758-3p,
hsa-miR-424-3p, hsa-miR-222-3p, hsa-miR-3202, hsa-miR-3125, hsa-miR-892a, hsa-miR-30c-1-3p, hsa-miR-19b-1-5p, hsa-miR-579-3p, hsa-miR-129-2-3p, hsa-miR-4326, hsa-miR-20a-3p, hsa-miR-19a-3p, hsa-miR-3163, hsa-miR-16-1-3p, hsa-miR-2115-3p, hsa-miR-296-3p, hsa-miR-1271-5p, hsa-miR-199b-3p, hsa-miR-545-3p, hsa-miR-96-3p, hsa-miR-3187-3p, hsa-miR-4309, hsa-miR-1208, hsa-miR-624-3p, hsa-miR-148a-3p,
hsa-miR-518a-3p, hsa-miR-297, hsa-miR-552-3p, hsa-miR-2278, hsa-miR-519a-3p, hsa-miR-146a-3p, hsa-miR-488-3p, hsa-miR-657, hsa-miR-32-3p, hsa-miR-374b-3p, hsa-miR-938, hsa-miR-200b-3p, hsa-miR-3065-3p, hsa-miR-2052, hsa-miR-1976, hsa-miR-33a-3p, hsa-miR-30c-2-3p, hsa-miR-518f-3p, hsa-miR-10b-3p, hsa-miR-592, hsa-miR-518e-3p, hsa-miR-885-3p, hsa-miR-27a-3p, hsa-miR-450b-3p, hsa-miR-873-5p,
hsa-miR-330-3p, hsa-miR-143-3p, hsa-miR-1183, hsa-miR-616-3p, hsa-miR-410-3p, hsa-miR-494-3p, hsa-miR-483-3p, hsa-miR-3174, hsa-miR-3140-3p, hsa-miR-182-3p, hsa-miR-942-5p, hsa-miR-606, hsa-miR-145-3p, hsa-miR-3190-5p, hsa-miR-144-3p, hsa-miR-484, hsa-miR-523-3p, hsa-miR-431-3p, hsa-miR-500a-3p, hsa-miR-4307, hsa-miR-935, hsa-miR-202-3p, hsa-miR-92a-1-5p, hsa-miR-571, hsa-miR-4274,
hsa-miR-499a-3p, hsa-miR-125a-3p, hsa-miR-659-3p, hsa-miR-101-3p, hsa-miR-671-3p, hsa-miR-25-3p, hsa-miR-3198, hsa-miR-205-3p, hsa-miR-583, hsa-miR-4292, hsa-miR-19b-2-5p, hsa-miR-576-3p, hsa-miR-200c-3p, hsa-miR-1178-3p, hsa-miR-3155a, hsa-miR-298, hsa-miR-4277, hsa-miR-1205, hsa-miR-3185, hsa-miR-664a-3p, hsa-miR-1277-3p, hsa-miR-522-3p, hsa-miR-3166, hsa-miR-380-3p, hsa-miR-557,
hsa-miR-2113, hsa-miR-421, hsa-miR-22-3p, hsa-miR-520c-3p, hsa-miR-1276, hsa-miR-299-3p, hsa-miR-1279, hsa-miR-369-3p, hsa-miR-4304, hsa-miR-509-3-5p, hsa-miR-526a-5p, hsa-miR-518c-3p, hsa-miR-3133, hsa-miR-139-3p, hsa-miR-103a-2-5p, hsa-miR-1289, hsa-miR-501-3p, hsa-miR-374a-3p, hsa-miR-203a-3p, hsa-miR-429, hsa-miR-936, hsa-miR-519c-3p
